# tumorsuppressive

Organism: Homo sapiens
Source: Harmonizome dataset GeneRIF Biological Term Annotations
Set type: biological term
Association: gene-biological term associations from literature-supported statements describing functions of genes
Measurement: association by literature curation

Genes (135):
- SUV39H1 (SUV39H1 histone lysine methyltransferase)
- ZEB1 (zinc finger E-box binding homeobox 1)
- EGF (epidermal growth factor)
- TCF7L2 (transcription factor 7 like 2)
- MIR182 (microRNA 182)
- PIN1 (peptidylprolyl cis/trans isomerase, NIMA-interacting 1)
- BIRC5 (baculoviral IAP repeat containing 5)
- PRDM5 (PR/SET domain 5)
- RHOB (ras homolog family member B)
- CXCR4 (C-X-C motif chemokine receptor 4)
- ILK (integrin linked kinase)
- HSPA9 (heat shock protein family A (Hsp70) member 9)
- MIR124-3 (microRNA 124-3)
- GOLM1 (golgi membrane protein 1)
- MIR373 (microRNA 373)
- S100A7 (S100 calcium binding protein A7)
- KRAS (KRas proto-oncogene, GTPase)
- NR3C2 (nuclear receptor subfamily 3 group C member 2)
- MCRS1 (microspherule protein 1)
- MYH9 (myosin heavy chain 9)
- CDH1 (cadherin 1)
- GJA1 (gap junction protein alpha 1)
- BCL2 (BCL2 apoptosis regulator)
- BRAF (B-Raf proto-oncogene, serine/threonine kinase)
- EGLN1 (egl-9 family hypoxia inducible factor 1)
- MIR203A (microRNA 203a)
- HMGB1 (high mobility group box 1)
- PCGF2 (polycomb group ring finger 2)
- ZBTB17 (zinc finger and BTB domain containing 17)
- CCND1 (cyclin D1)
- SAMD9L (sterile alpha motif domain containing 9 like)
- NFE2L2 (NFE2 like bZIP transcription factor 2)
- TGFBR2 (transforming growth factor beta receptor 2)
- FOXP3 (forkhead box P3)
- CCN3 (cellular communication network factor 3)
- DSP (desmoplakin)
- AR (androgen receptor)
- FBLN2 (fibulin 2)
- SIRT4 (sirtuin 4)
- MIR125B2 (microRNA 125b-2)
- TGFB1 (transforming growth factor beta 1)
- IGFBP7 (insulin like growth factor binding protein 7)
- MIR31 (microRNA 31)
- SFRP2 (secreted frizzled related protein 2)
- MIR124-2 (microRNA 124-2)
- MTDH (metadherin)
- ESR2 (estrogen receptor 2)
- MIR152 (microRNA 152)
- MZB1 (marginal zone B and B1 cell specific protein)
- MIR125B1 (microRNA 125b-1)
- PRKCE (protein kinase C epsilon)
- CCNE1 (cyclin E1)
- PLK1 (polo like kinase 1)
- IER3 (immediate early response 3)
- SS18 (SS18 subunit of BAF chromatin remodeling complex)
- SMAD3 (SMAD family member 3)
- XIST (X inactive specific transcript)
- CDKN1B (cyclin dependent kinase inhibitor 1B)
- IGF2R (insulin like growth factor 2 receptor)
- PPP2R5C (protein phosphatase 2 regulatory subunit B'gamma)
- GPC3 (glypican 3)
- SFN (stratifin)
- MIR29A (microRNA 29a)
- GRIN2A (glutamate ionotropic receptor NMDA type subunit 2A)
- MIR520C (microRNA 520c)
- CASR (calcium sensing receptor)
- MIR21 (microRNA 21)
- MIR134 (microRNA 134)
- PIK3R1 (phosphoinositide-3-kinase regulatory subunit 1)
- CADM1 (cell adhesion molecule 1)
- MIR200B (microRNA 200b)
- MB (myoglobin)
- SLC5A8 (solute carrier family 5 member 8)
- RBMX (RNA binding motif protein X-linked)
- KLRK1 (killer cell lectin like receptor K1)
- P2RX7 (purinergic receptor P2X 7)
- MIR200C (microRNA 200c)
- IGFALS (insulin like growth factor binding protein acid labile subunit)
- RTN4IP1 (reticulon 4 interacting protein 1)
- ULBP2 (UL16 binding protein 2)
- TP53 (tumor protein p53)
- MDM2 (MDM2 proto-oncogene)
- MAPK8 (mitogen-activated protein kinase 8)
- MIR124-1 (microRNA 124-1)
- KDM5A (lysine demethylase 5A)
- MIR205 (microRNA 205)
- MIR449A (microRNA 449a)
- EPHA3 (EPH receptor A3)
- MIR218-1 (microRNA 218-1)
- SERPINB5 (serpin family B member 5)
- FGFRL1 (fibroblast growth factor receptor like 1)
- SPRY2 (sprouty RTK signaling antagonist 2)
- NEWENTRY
- MIR22 (microRNA 22)
- TXNIP (thioredoxin interacting protein)
- LXN (latexin)
- MIR29B1 (microRNA 29b-1)
- MIR143 (microRNA 143)
- CMTM3 (CKLF like MARVEL transmembrane domain containing 3)
- KLF4 (KLF transcription factor 4)
- CD14 (CD14 molecule)
- AKT2 (AKT serine/threonine kinase 2)
- CREB1 (cAMP responsive element binding protein 1)
- MIR504 (microRNA 504)
- ZEB2 (zinc finger E-box binding homeobox 2)
- SCHLAP1 (SWI/SNF complex antagonist associated with prostate cancer 1)
- LIN28B (lin-28 RNA binding posttranscriptional regulator B)
- MIR29C (microRNA 29c)
- SMAD4 (SMAD family member 4)
- STAT5B (signal transducer and activator of transcription 5B)
- DKK1 (dickkopf Wnt signaling pathway inhibitor 1)
- MIR296 (microRNA 296)
- MIR126 (microRNA 126)
- MIR34A (microRNA 34a)
- DUSP6 (dual specificity phosphatase 6)
- SMARCB1 (SWI/SNF related BAF chromatin remodeling complex subunit B1)
- MIR210 (microRNA 210)
- MIR27B (microRNA 27b)
- HIF1A (hypoxia inducible factor 1 subunit alpha)
- MIR1291 (microRNA 1291)
- HMMR (hyaluronan mediated motility receptor)
- MIR145 (microRNA 145)
- SLC2A1 (solute carrier family 2 member 1)
- MIR7-1 (microRNA 7-1)
- MIR136 (microRNA 136)
- NOTCH1 (notch receptor 1)
- PTEN (phosphatase and tensin homolog)
- NDUFA13 (NADH:ubiquinone oxidoreductase subunit A13)
- MIR133A1 (microRNA 133a-1)
- GLI1 (GLI family zinc finger 1)
- HK2 (hexokinase 2)
- MYC (MYC proto-oncogene, bHLH transcription factor)
- EP400 (E1A binding protein p400)
- ARID1A (AT-rich interaction domain 1A)
- USP25 (ubiquitin specific peptidase 25)
